Compounds and their targets, Probes & Drugs
Organism: Homo sapiens

PD227924: TP53 (biochemical pActivity 4.9)
PD228067: TP53 (biochemical pActivity 4.9)
PD228085: TP53 (biochemical pActivity 4.9)
PD228233: TP53 (biochemical pActivity 4.9)
PD229380: TP53 (biochemical pActivity 4.9)
PD229949: TP53 (biochemical pActivity 4.9)
PD230175: TP53 (biochemical pActivity 4.9)
PD231822: TP53 (biochemical pActivity 4.9)
PD232265: TP53 (biochemical pActivity 4.9)
PD232346: TP53 (biochemical pActivity 4.9)
PD232400: TP53 (biochemical pActivity 4.9)
PD232007: TP53 (biochemical pActivity 4.9); AMPC (biochemical pActivity 4.05); RORC (biochemical pActivity 4.9)
WAY-226745: TP53 (biochemical pActivity 4.9); AMPC (biochemical pActivity 6.2)
WAY-624857: TP53 (biochemical pActivity 4.9); FTL (biochemical pActivity 4.45)
PD229418: TP53 (biochemical pActivity 4.9); FTL (biochemical pActivity 4.9); MAPT (biochemical pActivity 4.5)
PD228814: TP53 (biochemical pActivity 4.9); IMPA1 (biochemical pActivity 6.7)
PD230252: TP53 (biochemical pActivity 4.9); LMNA (biochemical pActivity 4.45); MAPT (biochemical pActivity 5.05)
PD231960: TP53 (biochemical pActivity 4.9); LMNA (biochemical pActivity 7.75)
PD227740: TP53 (biochemical pActivity 4.9); LMNA (biochemical pActivity 8.35); THRB (biochemical pActivity 5.0)
PD227446: TP53 (biochemical pActivity 4.9); MAPT (biochemical pActivity 4.8)
butyl 3-(1-benzofuran-2-amido)benzoate: TP53 (biochemical pActivity 4.9); MAPT (biochemical pActivity 4.8); SMN1 (biochemical pActivity 5.45)
PD226958: TP53 (biochemical pActivity 4.9); MAPT (biochemical pActivity 4.9)
PD225889: TP53 (biochemical pActivity 4.9); MAPT (biochemical pActivity 4.97)
PD230615: TP53 (biochemical pActivity 4.9); MAPT (biochemical pActivity 5.3)
PD232472: TP53 (biochemical pActivity 4.9); MAPT (biochemical pActivity 5.88); POLB (biochemical pActivity 5.3)
PD232036: TP53 (biochemical pActivity 4.9); MAPT (biochemical pActivity 6.45)
PD233522: TP53 (biochemical pActivity 4.9); MAPT (biochemical pActivity 6.65)
PD232964: TP53 (biochemical pActivity 4.9); MAPT (biochemical pActivity 6.7)
PD232243: TP53 (biochemical pActivity 4.9); MAPT (biochemical pActivity 7.35)
PD231853: TP53 (biochemical pActivity 4.9); MAPT (biochemical pActivity 7.6)
PD228284: TP53 (biochemical pActivity 4.9); POLB (biochemical pActivity 4.1); MAPT (biochemical pActivity 4.55)
PD232230: TP53 (biochemical pActivity 4.9); SMN1 (biochemical pActivity 4.95)
PD228114: TP53 (biochemical pActivity 4.9); SMN1 (biochemical pActivity 5.4)
PD230388: TP53 (biochemical pActivity 4.9); SMN1 (biochemical pActivity 5.9); MAPT (biochemical pActivity 6.05)
PD226995: TP53 (biochemical pActivity 4.9); TDP1 (biochemical pActivity 4.35); POLB (biochemical pActivity 6.85)
PD227941: TP53 (biochemical pActivity 4.93); RXFP1 (biochemical pActivity 4.7); POLB (biochemical pActivity 4.4)
PD228617: TP53 (biochemical pActivity 4.95)
PD229343: TP53 (biochemical pActivity 4.95)
PD232825: TP53 (biochemical pActivity 4.95); MAPT (biochemical pActivity 4.5); POLB (biochemical pActivity 4.55)
PD228807: TP53 (biochemical pActivity 4.95); MAPT (biochemical pActivity 4.55)
